Gene list: arginine metabolic process (GO:0006525)
Species: Danio rerio
Database: FishEnrichr library GO Biological Process GeneRIF
Set type: genes linked to the term through PubMed papers that mention both

Genes (9):
gata5, dysf, prmt6, buc, gbf1, gadd45aa, prmt2, egfl7, myh11a
